# GO0043123 positive regulation of i kappab kinase nf kappab cascade

Organism: Mus musculus
Source: miEAA, miRWalk GO mature

microRNAs (35):
- mmu-let-7b-5p
- mmu-let-7e
- mmu-let-7e-5p
- mmu-miR-122-5p
- mmu-miR-124-3p
- mmu-miR-125b-5p
- mmu-miR-136-5p
- mmu-miR-143-3p
- mmu-miR-145a-5p
- mmu-miR-146a-5p
- mmu-miR-149-5p
- mmu-miR-15a-5p
- mmu-miR-17-5p
- mmu-miR-181a-5p
- mmu-miR-190a-5p
- mmu-miR-19b-3p
- mmu-miR-1a-3p
- mmu-miR-200a-3p
- mmu-miR-206-3p
- mmu-miR-21a-5p
- mmu-miR-223-3p
- mmu-miR-24-3p
- mmu-miR-26a-5p
- mmu-miR-297a-5p
- mmu-miR-298-5p
- mmu-miR-301b-3p
- mmu-miR-30e-5p
- mmu-miR-324-3p
- mmu-miR-340-5p
- mmu-miR-34b-5p
- mmu-miR-351-5p
- mmu-miR-425-5p
- mmu-mir-483
- mmu-miR-7b-5p
- mmu-miR-9-5p
